Organism: Gallus gallus
Source: Gene Ontology annotations
Aspect: cellular component
Evidence codes: IEA electronic annotation

Genes annotated directly: part of, IEA (15):
SNRPN SNRPD2 ZRSR2 SF3B4 SNRPF SNRNP35 SNRNP48 SNRPGP15 PDCD7 ZMAT5 SF3B6 SF3B1 RNPC3 SF3B5 SF3B3

GO term: U11/U12 snRNP
A ribonucleoprotein complex that is formed by the association of the U11 and U12 small nuclear ribonucleoproteins.
Identifier: GO:0034693
Synonyms: snRNP U11/U12
Parent terms: is a spliceosomal snRNP complex
